# Kash domain genes (KASH)

Organism: Drosophila melanogaster
Source: FlyBase gene groups

Members (2):
- klar (klarsicht)
- Msp300 (Muscle-specific protein 300 kDa)

Identifier: FBgg0000210
